Gene list: regulation of tube diameter
Species: Homo sapiens
Database: Harmonizome dataset GO Biological Process Annotations 2023
Link: http://amigo.geneontology.org/amigo/term/GO_0035296
Set type: biological process
Association: gene-biological process associations from curated gene annotations
Measurement: association by literature curation

Genes (13):
ACE, ACE2, ADCY6, AGTR1, GCLC, GCLM, ITGB1BP1, NOS3, NPPB, NPR1, ROCK1, ROCK2, SCPEP1
